GO term: DNA strand displacement
Species: Drosophila melanogaster
Database: Gene Ontology annotations
Description: The rejection of the broken 3' single-strand DNA molecule that formed heteroduplex DNA with its complement in an intact duplex DNA. The Watson-Crick base pairing in the original duplex is restored. The rejected 3' single-strand DNA molecule reanneals with its original complement to reform two intact duplex molecules.
Identifier: GO:0000732
Synonyms: strand displacement
Parent terms: is a DNA metabolic process; part of DNA recombination
Aspect: biological process
Evidence codes: IDA direct assay

Genes annotated directly (1):
- Blm (Bloom syndrome helicase): involved in, IDA PMID:17272294
